Organism: Xenopus laevis
Source: Alliance of Genome Resources disease annotations
Evidence codes: IEA electronic annotation

Associated genes (2):
- fkbp10.L (FKBP prolyl isomerase 10 L homeolog): implicated via orthology, IEA based on FKBP10 (Hsa)
- fkbp10.S (FKBP prolyl isomerase 10 S homeolog): implicated via orthology, IEA based on FKBP10 (Hsa)

Disease: osteogenesis imperfecta type 11
An osteogenesis imperfecta that has material basis in mutation in the FKBP10 gene on chromosome 17q21.
Identifier: DOID:0110351
Synonyms: OI11; OI, type XI; osteogenesis imperfecta type XI
Parent terms: is a autosomal recessive disease; is a osteogenesis imperfecta
